Organism: Homo sapiens
Source: Harmonizome dataset DepMap CRISPR Gene Dependency
Set type: cell line
Association: gene-cell line associations by sensitivity of cell line to gene knockdown
Measurement: relative cell proliferation

Genes (384):
SEC11A, ERLIN2, PLK2, ATG7, ATG5, TRIM49D1, WSCD2, DNTTIP1, RALGAPB, FBXL12, VAC14, DGKB, ATAD3B, FLYWCH2, SLC5A7, LONRF2, PHACTR4, FJX1, WIPI2, MARCO, SNX13, SEMG1, LARP4B, OR2L2, HLA-DRB1,
C3orf80, RNFT2, FAHD1, ZNF514, OR2W1, KRT14, MATCAP1, RAVER1, ZNF34, RAB3GAP2, ECT2L, SIAH1, RAB3GAP1, OR52E8, SLC4A1, ATG101, PPP5C, ZNF148, MAP1LC3C, DBF4B, S1PR1, FBRSL1, MCEE, SPRING1, MFSD1,
CEP89, SUPT3H, GRIA4, MAP3K7, LRP1B, DNAJC13, GP9, IBTK, UNC45A, GFAP, WDR5B, ARHGAP29, KLHDC1, SFT2D3, KCNJ14, LCE3C, H3C1, NIPAL4, MAP2K7, RIT2, DKK2, JMJD1C, ATG3, TMEM177, CHST4,
PRR7, ATG9A, GCC2, EN1, ITPRIPL1, DNAJC2, MRO, RAD23B, SNX3, EYA3, ZNF121, AAGAB, CES2, HMCES, TMEM126B, PFKP, TRIM43, IL36B, HLA-C, EPB41L5, FIG4, ATPAF2, C6orf62, ZC3H6, TMEM185B,
RALB, ZNF225, RAB18, SRSF9, DBI, DAPK3, HCCS, LYRM2, TAF9, VPS39, INAFM1, JMJD8, PPM1L, ZNF354B, MAPK14, ZCWPW1, TJP2, DOLPP1, ESYT3, GOLT1B, GRID1, FBXL3, HMGCS2, TTYH3, CRTC1,
ZNF212, TGM7, LUZP1, ID4, FIZ1, INPP5K, OR2M4, EXTL2, STEEP1, IMPACT, MBD3, ZNF2, TBC1D2B, RET, G6PD, MTF1, CFAP300, OR2L5, DHX29, SULT1C4, MTERF4, PTGR1, ZBTB1, TMOD4, TOMM70,
ULK1, NDUFA7, GTPBP8, NGLY1, FUT6, PCGF3, ACOXL, HDGFL1, IFT140, DCK, OR2L3, RNF31, CNGA3, NDUFS7, SUPT20H, TAB2, PMVK, GRSF1, GTPBP10, IKBKG, NME6, RB1CC1, ABCC2, DACT3, ZBTB48,
UQCC5, HSD3B2, OR5H15, HNRNPF, CCDC6, MRPL22, RASEF, GPX6, HSF5, TMEM51, ZNF829, DACT1, PDPR, PCNX2, LY6G6C, UGP2, ERCC6L, C1orf198, TSC22D1, AIF1, SPCS1, SLC25A1, GDPD1, PLPBP, H2AC1,
EPC2, NMUR2, PLTP, RTN4, RPS6KB1, RASGEF1C, NANOGNB, TMEM150C, OR5L2, EIF4E1B, USP1, GSR, SNAP91, PSG4, ZNF714, MLF1, ZSWIM8, ACTR1B, LMAN2L, ZNF98, DNAJC3, SYNGR2, KDSR, OLFM2, CREB3,
NAP1L1, AKAP1, OR2L13, ATG12, S100A14, OR1M1, STUM, RSRC1, ZNF208, TSLIG2, RMND5B, IL1R2, PRAMEF1, THRAP3, CD160, LIG3, TRAPPC2L, SALL3, BCAP31, GIMAP6, PQBP1, MRPS17, ELOVL4, PITRM1, PLEKHA6,
ADA2, PSMF1, GPATCH3, BTNL3, GATD3, NSRP1, OR7D2, CUL4A, YME1L1, SREBF1, SUPT7L, CDC37L1, KDM4E, PSG11, FCN3, TLCD4, H3C3, NGFR, NMS, SLC7A10, MRPL30, LRP3, TRARG1, MKRN2, PAGE2,
C2orf76, JRKL, ELMO2, MALL, NECTIN2, VEGFB, NDUFA10, LPA, CTSL, SLC25A23, ASCC3, UBALD1, ZNHIT1, COG5, DRAXIN, ERBB2, MYL4, TBC1D20, TAF9B, GLUD1, CTNNA3, HNRNPD, PSEN1, BCAS3, C3orf38,
BTG3, TRIM17, LIG1, ALG8, POU3F3, GPT, PDE12, EIF4E2, NARS2, E2F3, NRDC, HCFC1R1, ASCC2, CBLL1, JUN, MRPS15, TMEM138, MGAT4A, BRI3, CXCL1, H2BC17, MIX23, IRX6, KPNA1, SOWAHC,
SDCCAG8, YAP1, ACSL3, BAG4, IL15RA, PRAM1, ZNF486, ST7L, SMCR8, CCDC83, GADD45A, NUDT16, SPAG17, TRIM4, FAM171A2, C19orf25, NDUFA9, NFRKB, KIF22, MRPL51, MGLL, FCGRT, ATG16L1, PRKD2, SGPP1,
GRID2IP, TRIM52, BRCA1, OR12D3, LRRC37A2, BRD7, PGM3, NXPH4, KLHDC10, DNAJC19, ZNF230, KDM1A, SLC25A26, AP3M2, CNOT11, MTA2, KLHL27, BIN2, CHCHD10, MAP3K4, ZNF430, MRC2, C20orf202, UBLCP1, SULT1C2,
ITGA2B, B3GLCT, ABHD17B, SSBP1, GADD45GIP1, MRM3, OR7E24, HDAC2, DBT

Gene set: NCIH661
Large Cell Lung Carcinoma cell line (Cancer Dependency Map)
Link: https://depmap.org/portal/cell_line/ACH-000853
